Organism: Mus musculus
Source: Gene Ontology annotations
Aspect: biological process
Evidence codes: IDA direct assay; IEA electronic annotation; IGI genetic interaction; IMP mutant phenotype; ISO sequence orthology

Genes annotated directly (8):
- Crebrf (CREB3 regulatory factor): acts upstream of or within, IDA PMID:23071095 | involved in, IMP PMID:23071095
- Cry1 (cryptochrome circadian regulator 1): involved in, IGI with Cry1 PMID:22170608; IDA PMID:24378737; IEA
- Bmal1 (basic helix-loop-helix ARNT like 1): involved in, IMP PMID:24378737
- Per1 (period circadian clock 1): involved in, IMP PMID:24378737
- Phb1 (prohibitin 1): involved in, IEA; ISO
- Clock (clock circadian regulator): involved in, IDA PMID:24378737
- Nr3c1 (nuclear receptor subfamily 3, group C, member 1): acts upstream of or within, IDA PMID:20660300
- Cry2 (cryptochrome circadian regulator 2): involved in, IGI with Cry1 PMID:22170608; IEA

GO term: negative regulation of nuclear receptor-mediated glucocorticoid signaling pathway
Any process that stops, prevents or reduces the frequency, rate or extent of nuclear receptor-mediated glucocorticoid signaling pathway.
Identifier: GO:2000323
Synonyms: negative regulation of glucocorticoid receptor signaling pathway; negative regulation of glucocorticoid receptor signalling pathway
Parent terms: is a negative regulation of intracellular steroid hormone receptor signaling pathway; is a regulation of nuclear receptor-mediated glucocorticoid signaling pathway
Regulates: negatively regulates nuclear receptor-mediated glucocorticoid signaling pathway
